# structural constituent of egg coat

Organism: Macaca mulatta
Source: Gene Ontology annotations
Aspect: molecular function
Evidence codes: IBA biological aspect of ancestor; IEA electronic annotation

The action of a molecule that contributes to the structural integrity of an egg coat. An egg coat is a specialized extracellular matrix that surrounds the ovum of animals. The egg coat provides structural support and can play an essential role in oogenesis, fertilization and early development.

Genes annotated directly (4):
- ZP1 (zona pellucida glycoprotein 1): enables, IBA
- ZP2 (zona pellucida glycoprotein 2): enables, IBA; IEA
- ZP3 (zona pellucida glycoprotein 3): enables, IBA; IEA
- ZP4 (zona pellucida glycoprotein 4): enables, IBA

Identifier: GO:0035804
Parent terms: is a extracellular matrix structural constituent
